# PMC4270387 F1

Organism: Homo sapiens
Source: Enrichr library PFOCR Pathways 2023
Set type: genes read from a pathway figure of a published paper
Resource: https://pfocr.wikipathways.org/

Genes (10):
CS, CYP11A1, CYP11B1, CYP11B2, EGF, HIF1A, LOX, LPA, PRX, STAR

Study: PMC4270387
